KRT18P15 (Homo sapiens): relations recorded in curated interaction databases

KRT18P15 interacts with DDX39A (BioGRID) [PMID 32393512]; TRIM25 (BioGRID) [PMID 29117863].